microRNA set: Keratitis
Species: Homo sapiens
Database: miEAA, HMDD precursor

microRNAs (6):
hsa-mir-136 hsa-mir-146a hsa-mir-155 hsa-mir-182 hsa-mir-183 hsa-mir-96
